# Abdominal obesity metabolic syndrome

Organism: Homo sapiens
Source: Enrichr library Rare Diseases AutoRIF ARCHS4 Predictions
Set type: genes associated with a disease
Resource: https://amp.pharm.mssm.edu/geneshot/

Genes (200):
ACP2 ACP5 ACSL1 ADGRE2 ADH1A ADORA2A AFM AGXT AIF1 AMBP AMPD3 ANG AP5B1 APOBR APOC1 APOC2 APOC3 APOC4-APOC2 AQP9 ARAP1 ASGR2 ATF5 BCL3 C1QA C1QC
C2 C3AR1 C5AR1 C8A C8B CAPG CASP5 CCL3L3 CCR1 CCR5 CCRL2 CD14 CD163 CD274 CD4 CD40 CD53 CD68 CEBPB CHST15 CLEC4E CPB2 CREG1 CTSA CTSB
CTSD CTSH CTSS CTSZ CXCL16 CXCL3 CYBA CYBB CYP27A1 CYP4F3 DHX58 EHD1 EMILIN2 F2 FBP1 FCER1G FCGR2B FCGRT FGB FLVCR2 FTCD FTL GBP2 GK GLYCTK
GM2A GPR84 GPX1 GRN GSTO1 HCK HCLS1 HEXB HGD HK3 HPR HPX ICAM1 IER3 IFI30 IFNGR2 IGSF6 IL10RA IL1B IL1RN IRAK2 IRF5 ITGAX ITIH1 ITIH4
KMO LACTB LAPTM5 LGALS9 LILRA6 LILRB1 LILRB2 LILRB3 LILRB4 LITAF LRG1 LY96 LYN MAN2B1 MAP2K3 MAT1A MGAT1 MMP19 MMP9 MOB3C MSC MYD88 NCF2 NFKB1 NFKB2
NFKBIE NINJ1 NOD2 NPC2 NPL NR1H3 OGFR ORM1 ORM2 OSCAR OSGIN1 PAH PFKFB3 PIK3AP1 PIK3R5 PILRA PLAUR PLEKHO2 PLG PRKCD PROC PRODH2 PSAP RAB20 RAB7B
RELB RHOG RNF19B RP5-966M1.6 RPS6KA1 SAA4 SDS SERPINA1 SERPINA4 SERPINC1 SIGLEC1 SIGLEC9 SLAMF7 SLC15A3 SLC22A1 SLC22A7 SLC2A6 SLC43A2 SLC7A7 SPHK1 SPI1 SQOR SRC STX11 STXBP2
TAP1 TBXAS1 TCIRG1 THEMIS2 TICAM1 TLR1 TLR2 TLR4 TLR8 TMBIM1 TNFAIP2 TNFRSF14 TNFRSF1B TNFSF13 TNIP1 TOM1 TRAF1 TRIM25 TYMP TYROBP UNC93B1 VASP VSIG4 VTN ZC3H12A
